# WWC2-AS1 (WWC2 antisense RNA 1)

Organism: Homo sapiens
Source: LncTarD

Positively regulated targets (1):
- FGF2 (fibroblast growth factor 2): Intestinal fibrosis, ceRNA(miR-16), cell proliferation(+);cell migration(+);cell invasion(+); PMID 31262262
